# GOBP_ISOQUINOLINE_ALKALOID_METABOLIC_PROCESS

Organism: Mus musculus
Source: MSigDB 2026.2.Mm, GO biological process

isoquinoline alkaloid metabolic process

Members (7):
Ces2a, Ces2b, Ces2c, Ces2e, Ces2f, Ces2g, Ces2h

Exact source: GO:0033076
